# cyanamide hydratase activity

Organism: Aspergillus nidulans FGSC A4
Source: Gene Ontology annotations
Aspect: molecular function
Evidence codes: IEA electronic annotation

Catalysis of the reaction: urea = cyanamide + H2O.

Genes annotated directly (1):
- ANIA_06421 (putative urea hydro-lyase/cyanamide hydratase): enables, IEA

Identifier: GO:0018820
Parent terms: is a hydro-lyase activity
